Organism: Homo sapiens
Source: MSigDB 2026.2.Hs, GO biological process

Members (7):
- COL2A1 (collagen type II alpha 1 chain)
- FGFR2 (fibroblast growth factor receptor 2)
- PLXNA2 (plexin A2)
- SEMA3C (semaphorin 3C)
- SOX9 (SRY-box transcription factor 9)
- WNT3 (Wnt family member 3)
- ZNF219 (zinc finger protein 219)

Gene list: GOBP_LIMB_BUD_FORMATION
limb bud formation
Exact source: GO:0060174
